Phenotype: abnormal axis specification
Species: Drosophila melanogaster
Database: FlyBase phenotype annotations (phenotypic class, or the anatomical structure affected)
Description: Phenotype that is any abnormality in axis specification (GO:0009798). 'axis specification' is defined as: 'The establishment, maintenance and elaboration of a pattern along a line or around a point.'
Identifier: FBcv:0000686
Synonyms: axis specification defective
Parent terms: is a phenotype
Child terms with annotated genes: abnormal dorsal/ventral axis specification (1)
Aspect: phenotypic class

Genes whose perturbation gives this phenotype (12):
- chic (chickadee): chic<221> (embryonic stage 16) PMID:20553709; chic<221> (embryonic stage 15) PMID:20553709; chic<221> (embryonic stage 17) PMID:20553709
- didum (dilute class unconventional myosin): didum<234> (germline clone, oogenesis) PMID:34856125
- dome (domeless): dome<G0282> (embryonic stage) PMID:36861793
- drn (doctor no): drn<2> (embryonic stage) PMID:36861793; drn<GS10567> (embryonic stage) PMID:36861793; drn<1> (embryonic stage) PMID:36861793; 1 more
- hop (hopscotch): hop<2> (embryonic stage) PMID:36861793
- Myo31DF (Myosin 31DF): Myo31DF<L152> PMID:25659376
- Rok (Rho kinase): Rok<2> (embryonic stage 15, male limited) PMID:20553709; Rok<2> (embryonic stage 17, male limited) PMID:20553709; Rok<2> (embryonic stage 16, male limited) PMID:20553709
- sqh (spaghetti squash): sqh<AX3> (embryonic stage 15, male limited) PMID:20553709; sqh<AX3> (germline clone, oogenesis) PMID:34856125; sqh<AX3> (embryonic stage 17, male limited) PMID:20553709; 1 more
- Stat92E (Signal-transducer and activator of transcription protein at 92E): Stat92E<06346> (embryonic stage) PMID:36861793; Stat92E<HJ> (embryonic stage) PMID:36861793
- unc-45 (uncoordinated 45): unc-45<4F2-4> (germline clone, oogenesis) PMID:34856125; unc-45<4B4-10> (germline clone, oogenesis) PMID:34856125; unc-45<6C3-11> (germline clone, oogenesis) PMID:34856125
- upd1 (unpaired 1): upd1<YM55> (embryonic stage) PMID:36861793
- zip (zipper): zip<4> (embryonic stage 17, recessive) PMID:20553709; zip<2> (embryonic stage 17, recessive) PMID:20553709; zip<3> (embryonic stage 17, recessive) PMID:20553709; 6 more

Further genes annotated to more specific terms (1):
- dl (dorsal)
